# GO0070584 mitochondrion morphogenesis

Organism: Mus musculus
Source: miEAA, miRWalk GO mature

microRNAs (4):
- mmu-miR-15a-5p
- mmu-miR-17-5p
- mmu-miR-26a-5p
- mmu-miR-362-5p
